Organism: Mus musculus
Source: miEAA, GO Annotations indirect mature

microRNAs (69):
- mmu-miR-1195
- mmu-miR-5127
- mmu-miR-302d-3p
- mmu-miR-290a-5p
- mmu-miR-758-3p
- mmu-miR-105
- mmu-miR-453
- mmu-miR-759
- mmu-miR-541-5p
- mmu-miR-223-3p
- mmu-miR-18b-5p
- mmu-miR-295-3p
- mmu-miR-301b-3p
- mmu-miR-129-5p
- mmu-miR-1981-5p
- mmu-miR-665-3p
- mmu-miR-3089-5p
- mmu-miR-30e-5p
- mmu-miR-3066-5p
- mmu-miR-466i-5p
- mmu-miR-3082-5p
- mmu-miR-425-5p
- mmu-let-7b-5p
- mmu-miR-434-3p
- mmu-miR-1192
- mmu-miR-5135
- mmu-miR-294-3p
- mmu-miR-302a-3p
- mmu-miR-1933-3p
- mmu-miR-324-3p
- mmu-miR-150-5p
- mmu-miR-340-5p
- mmu-miR-129-1-3p
- mmu-miR-17-5p
- mmu-miR-5125
- mmu-miR-466l-5p
- mmu-miR-466m-3p
- mmu-miR-466o-3p
- mmu-miR-1971
- mmu-miR-18a-5p
- mmu-miR-363-5p
- mmu-miR-139-5p
- mmu-miR-15a-5p
- mmu-miR-9-5p
- mmu-miR-149-5p
- mmu-miR-495-3p
- mmu-miR-706
- mmu-miR-1896
- mmu-miR-297a-5p
- mmu-miR-3110-5p
- mmu-miR-298-5p
- mmu-miR-709
- mmu-miR-653-5p
- mmu-miR-129-2-3p
- mmu-miR-7b-5p
- mmu-miR-466k
- mmu-miR-3099-3p
- mmu-miR-302b-3p
- mmu-miR-876-5p
- mmu-miR-5101
- mmu-miR-466d-5p
- mmu-miR-804
- mmu-miR-325-3p
- mmu-miR-1199-5p
- mmu-miR-181a-5p
- mmu-miR-292a-5p
- mmu-miR-291a-3p
- mmu-miR-124-3p
- mmu-miR-34b-5p

microRNA set: plus-end-directed microtubule motor activity (GO:0008574)
